Pathway: Multiple Carboxylase Deficiency, Neonatal or Early Onset Form
Species: Rattus norvegicus
Database: SMPDB, Enrichment Map gene sets
Identifier: SMP0000564
Note: members projected from human orthologs

Genes (3):
Acacb, Btd, Hlcs
